Set: tyrosine
Species: Homo sapiens
Database: Harmonizome dataset GeneRIF Biological Term Annotations
Set type: biological term
Association: gene-biological term associations from literature-supported statements describing functions of genes
Measurement: association by literature curation

Genes (862):
LNX1, HSPA8, LEP, CLDN4, EGFR, SCN4A, SRXN1, KCNB1, F2, F2R, LY96, ETV5, VWF, LTC4S, HCN4, EPHB6, DUSP1, SPTLC1, LAT, HDAC2, EPHB4, PPFIA4, ILK, ERBB3, P2RY2,
HSH2D, SLC5A5, HSPB1, OLR1, PTP4A2, CLEC4C, UNC119, MAPK1, DCBLD2, ATP2B4, WAS, CD81, CTTN, PPP2R2B, NR4A2, FLT3, PTK2, POLK, HSP90AB1, C5AR1, PDGFRA, MYC, YARS1, NIN, BCR,
RASA1, CDH5, TRPC1, CLIP1, ARHGAP35, ERBB4, PHB1, MIR34A, MITF, SHC3, MMP14, PXN, CSF2, IRF2, OPCML, NTN1, PTGS2, PDLIM1, NES, CD44, STIM1, ADAM17, STAT1, CAV2, COMT,
STAP2, FIP1L1, HTR4, LMTK2, AP2M1, CD82, AFDN, VN1R17P, RASD1, F7, PTPRR, BCL2L1, MERTK, AFAP1L2, SLC6A2, CRP, PIK3R1, PRKG1, ADCYAP1R1, ADRB1, GAS6, EHF, SLURP1, IL10, HCN2,
PTAFR, IBTK, IFNL1, EFNA1, PTPRM, VIL1, BMPR1B, MDK, IL17RD, SORBS2, BCL2, ATM, VDR, SALL4, PTPRB, TGFA, RACK1, MIR217, GRB2, WASF2, ORAI1, ENG, PTPRS, NCOA3, PIK3C3,
ABCA1, RHOU, EPHB2, FCER1G, INSR, HMOX1, TLR4, PDGFRB, CRK, GRB10, ZBTB33, ITGA3, PRKCE, ICAM2, KHDRBS1, CLEC1B, GFRA1, DDC, CSF3R, SYNPR, SIRT1, AGTR1, RMDN3, STAT2, GRB14,
USP8, MUSK, SYK, PTEN, GP1BA, TLR5, GRK5, RHOA, SPIB, SELE, BLNK, NTRK2, MAPT, TRPM2, PTK6, BCL2L11, AP1M1, CDK4, PIK3R2, ITGB3, OPRM1, ITGA1, PTPRVP, IRS4, OMD,
PIK3CG, RYK, NF2, BRCA1, STAM, DAPP1, ATR, BID, SPI1, SLC22A1, CREB1, KCNJ6, TRIP6, TLN1, DEFA5, MUC1, UCHL1, G6PD, TLR2, ADCYAP1, KITLG, RIPK2, SEMA4D, TPH2, PTN,
CCAR1, UNC5C, CXCL8, INS, ADIPOQ, FLOT2, SLC40A1, CLDN5, PTPN7, ID1, DAB1, IL18, EZH2, VAV3, CBX5, LASP1, GAB1, RGS16, GSN, BAIAP2, RPS6KB1, TNK2, PLAT, SLC6A3, PKDCC,
MATK, ITGA2B, CCL2, TJP1, CLEC7A, CDH2, ATP2A2, ANXA2, INPP5D, MSLN, VAV1, GPNMB, CASP1, AXL, EIF3H, HAVCR2, PTPN5, LMTK1, EPHA1, DSCAM, HIC1, RIPK4, KCNQ1, CAV1, JAKMIP1,
TERT, GSTK1, PVALB, CREM, CYCS, DOK1, AGT, HAND1, CACNA1H, GRB7, ABCA3, TRPV4, NFKB1, CDH1, CDK1, DPP3, ARHGAP32, PECAM1, SOX2, SEC61A1, S1PR3, PTPRG, CTNNA1, PDGFB, SPRED2,
ARAP3, CASP3, IL6, CD300C, MTMR2, CD69, NOX1, MET, MAPK14, DEFB4A, PTK7, PTPRN, FMOD, PTP4A2P1, NFKBIA, NOS2, OCLN, PPP1CA, DDR1, PDHA1, PTPN14, SIGLEC9, CD9, RANBP9, JAK1,
HIF1A, MDM2, MAPK3, ABL1, MYD88, NTSR2, TLR9, SLC6A4, CX3CR1, ROS1, VCP, GAL, TTLL3, SET, PTPRE, KDR, KCNH1, CXCL12, NCF1, CCR5, NEDD9, SELP, LDHA, TGFB1, SCT,
PRDX2, EIF2AK2, ABCG2, CYP1A1, PTPRD, FOXO3, EPHB3, VCPIP1, HLA-B, TPH1, NSF, NTS, TYRO3, ABCC10, IFNAR1, FGFR3, S1PR1, SIGLEC7, PSMA7, TOP2B, FRS2, ATP5PB, ITGAX, RUNX1, VLDLR,
IRS2, HCLS1, ABI1, ELMO1, REG4, GP6, CASP7, FES, VPS33B, NRG4, TPST1, CLCN1, PLD1, PRKN, HPGD, CDK11B, RAPGEF2, MIF, APOA1, HGF, TEK, SOD2, CD58, HACD2, TPBG,
SIX6, IFNGR1, F13A1, TP53, RELA, LRIG1, STXBP3, PTPN23, HSP90B1, STAM2, FAS, NR0B2, HYAL2, EPHB1, YWHAG, BAK1, STAT5B, STAR, ROR1, PLCG2, FOS, AMPH, NKX2-1, CDC25A, LAX1,
CD28, CD247, ACTN1, EPHA4, LRP1, NFIC, PTPN13, IQGAP1, SCN5A, VCL, AVPR2, TNIP2, PTTG1IP, IFNLR1, IRF3, MTOR, S100A10, SERPINE1, PTPRN2, JUN, RUFY1, NGFR, CD46, PTPN11, NF1,
KCNE1, BCAR1, F2RL1, VEGFA, LRP6, HAX1, GM2A, CST2, SOCS3, PTPN9, ALB, FGFR2, TNK1, NEK7, ZP3, NUP214, CD6, INPPL1, SERPINC1, DDR2, HGS, FYN, PTPRO, PXK, WFS1,
DUSP6, FCGR2A, PAG1, BAIAP2L1, PARK7, PTPN1, TOR2A, NOX4, YWHAQ, BIK, KISS1, RET, GNA12, GRK2, RHO, PTPRA, TNFSF10, VCAM1, ARHGEF12, SKAP2, MAP2, VIPAS39, YWHAB, LCK, FURIN,
EMD, FCER1A, IGF1R, CR2, HAVCR1, CSTB, SELPLG, IRS1, MAPK8, LIF, DGKA, RXRA, EPX, PRKCQ, SLC25A4, DPP4, TLR1, PRKD2, CNR2, PRKD1, ABCB1, WNT5A, FABP3, BMP4, CD244,
PTPN6, CHRNA7, PLD2, EZR, P2RX1, P2RY12, LGALS9, FGFR1, JAK3, SNCA, ITGAM, NOD2, POLL, ADAM10, SLC39A7, PI4K2B, TIE1, DAG1, PDGFA, MIR219A1, DOK6, EFNA3, TLR3, ACP1, BMPR2,
CRMP1, SDC2, MMP2, DOK3, PTPN3, PTPRK, IFNG, AHR, CSK, PGD, MTHFR, TRB, CDKN1B, C3, CSF1R, CALB1, ITGAV, ITSN1, SHC1, HSP90AA1, ANXA5, POMC, AGO2, NEK9, TACC1,
PTP4A3, NUCLEOLIN, VEGFD, PDHB, TIMP2, SH3BP2, PODXL2, EGF, HSPA5, AKAP3, NPM1, NOS3, DPYSL2, CD38, SFRP1, ITK, CX3CL1, GABRB2, PRKCD, SPRY4, CTNND1, FERMT2, GDNF, PTPRJ, TH,
CDC37, LPXN, DOK2, MDGA1, ZP4, CCR1, CTNNB1, SFPQ, GCHFR, RPLP2, KCNJ10, NTF3, AP2B1, BLK, KIR3DL1, EPHA2, GAB2, MECOM, HNF1A, RUNX3, KIR2DL4, FRK, ABL2, KRAS, MCL1,
PTPRZ1, MIR141, BCKDHB, NFE2L2, NFATC2, SSBP3, ESR2, PRKCA, TNFSF9, ACP3, TSC2, L1CAM, PLAUR, TPST2, STK11, PTPN2, KCNA2, CRKL, TFRC, BCAP31, MMP9, NOTCH1, RBX1, PTPRF, KIRREL1,
PTK2B, BRAF, ANGPT1, JAK2, CDC42, TACC3, VAMP7, TLR7, KAT5, APP, COQ2, CDC42SE2, FGB, LGALS1, ERBB2, TRA, IL4R, PAK1, CDCP1, BDNF, ABI2, CDX2, PTPN22, PLEKHA1, MST1R,
CFL1, NGF, STK24, BCCIP, SPRED1, CDKN1A, CSNK2A1, LCP2, IL10RA, HBEGF, AQP1, NR1H3, GRAP2, FRS3, CFTR, WNT3A, WWOX, TIMP1, MAPK9, STAT6, HBB, EPHX2, ATF3, STK3, PGF,
GIT1, IL2RA, TTLL2, AKT1, SRC, MUC4, CXCR4, ITGA4, KCNH2, KEAP1, IVL, FOSL1, ACTN4, ESR1, ICAM1, ACTB, GNAS, NPHS1, TIRAP, PPP1R15A, SDHD, TRIM28, STAT3, CEACAM1, NRAS,
CALB2, PLAU, SDC3, CD37, ZAP70, ATP2C1, FGF2, F10, GNAQ, RAC1, MAPRE1, TP73, SLC7A5, TDO2, PKM, MIR346, CCDC88A, ITGB2, CD5, RAD51, EIF2A, ACTA1, ROR2, TRPC4, EIF4E,
GRIN2A, NCK1, MIR26A1, FERMT3, KCNJ2, NRP1, UGT2B7, FLT4, PTPRU, CUL3, AR, LRP8, ARRB2, GSTA1, RAPGEF1, STUB1, PIAS3, PCNA, PIK3CA, KTN1, MAP3K12, STAT5A, SIGLEC5, DLG1, NRG1,
MTSS1, CCL23, HTR2C, ALK, CD14, PTPN12, CBLC, WASF3, F3, SLC11A1, SH2B2, PROS1, CBL, OPRD1, BTK, TNS2, WEE1, TYK2, FER, CYBB, PLK1, YES1, SH2D2A, GHR, MIR338,
EPS15, GH1, NR1H2, EPS8, BMX, C3AR1, CD48, UBASH3A, CD4, PDCD10, SNAR-E, SOCS1, GJA1, H2AX, CD34, TRAK1, OXT, TTLL4, NTRK3, PTPRC, ITPR1, USP25, DUOX1, HTR1D, IL24,
KIT, APBB1, PPFIBP1, PPIA, SPRY2, FLNA, CD151, ITGB1, VEGFC, PTPRT, TNFAIP3, DYRK1A, SH3KBP1, PLEKHG2, TOP1, CACNA2D2, CASR, SELL, ARRB1, C1QBP, MIR17, NPHP1, TNF, HTT, PPP2CA,
ECSCR, SLC4A1, COL4A5, PEAK1, CCKBR, UBASH3B, MPO, KIF11, APEX1, PLCG1, PLXNB1, NTRK1, AKR1B10, CSF3, IRF8, SOX4, SP1, TEC, SLC22A5, TGM2, ABCC1, LYN, XPO1, TRIM21, EFNB1,
FLT1, KAT2B, CDC25C, TRPC6, IRAK1, MMP1, HCK, TLR6, SUOX, ANP32A, CAPN1, SNAI2
